# PMC7354281-403 2019 2000 MOESM2 ESM.xlsx-down-regulated genes-Gene Names

Organism: Homo sapiens
Source: Enrichr library Rummagene signatures
Set type: gene sets mined from supplementary tables of open-access papers
Resource: https://rummagene.com/

Labelled down (689):
AANAT, ABCA6, ABCB4, ABCC2, ABTB3, ADAMTS18, ADAMTS19, ADCYAP1R1, ADGRA3, ADGRG3, ADRA2A, ALDOB, ALKBH8, ALX1, AMOT, ANGPTL6, ANKFN1, ANKHD1, ANKHD1-EIF4EBP3, ANKRD31, ANKRD61, ANO4, ANP32E, ANTXR1, ANXA9,
AQP1, ARHGAP8, ARHGEF15, ARHGEF4, ARL11, ARMCX3, ARR3, ASIC2, ASS1, ATF7IP2, ATOH7, ATP12A, AXDND1, B3GLCT, B3GNT4, B3GNT7, BACE2, BARX1, BCL6B, BMP2, BMPR1B, BOLA1, BTBD3, C1QL1, C1QTNF9,
C1QTNF9B, C5AR1, C8orf44-SGK3, CACNA1H, CALCRL, CALHM2, CAMK1G, CAMK2A, CAMK2N1, CAPN5, CASKIN1, CASR, CATSPERE, CATSPERT, CBLN1, CC2D2B, CCBE1, CCDC7, CCDC80, CCER2, CCL1, CCL2, CCL4, CCL4L1, CCL4L2,
CD300LG, CD4, CDC42EP1, CDKN2A, CDRT4, CFAP20DC, CFAP61, CFHR3, CFHR4, CHCHD10, CHI3L1, CHRFAM7A, CHRNA3, CHRNA7, CHST3, CKB, CLCF1, CLCNKA, CLCNKB, CLDN11, CLEC4A, CNR2, CNTN1, COBLL1, COL23A1,
COL26A1, COL27A1, COL4A5, COL5A1, COL5A2, CORIN, CORT, COX8C, CPE, CPQ, CR2, CREG2, CRTAM, CRYM, CSF3, CSGALNACT1, CSPG4, CTRL, CYGB, CYP21A1P, CYP21A2, CYP2C18, CYP2C19, CYP2C9, DACH1,
DEPTOR, DKK3, DLX1, DMC1, DMKN, DMRT1, DNAJC25, DNAJC25-GNG10, DNAJC28, DNALI1, DOCK1, DPYSL4, DRC10, DRC11, DRD5, DUSP9, DXO, DYNLT4, EBF3, EEF2KMT, EFNA1, EGFL7, EGFR, EHF, EIF3C,
EIF3CL, ELFN1, EMP2, EN2, ENHO, EOGT, EPHA8, EPHX3, ERP27, ESX1, F8A1, F8A2, F8A3, FA2H, FADS6, FAM135A, FAM149A, FAM171B, FAM178B, FAM184B, FAM209A, FAM209B, FAM50A, FAM86B1, FAM86B2,
FAM90A1, FAM90A10, FAM90A12, FAM90A13, FAM90A14, FAM90A15, FAM90A16, FAM90A17, FAM90A18, FAM90A19, FAM90A20, FAM90A22, FAM90A23, FAM90A24, FAM90A26, FAM90A27P, FAM90A2P, FAM90A5, FAM90A7, FAM90A8, FAM90A9, FBLN1, FBXL22, FBXL4, FBXL8,
FBXO24, FBXO47, FES, FGF11, FN3K, FOXD4, FOXD4L1, FOXD4L3, FOXD4L4, FOXD4L5, FOXD4L6, FOXL1, FOXL2, FRAS1, FRG1, FRK, FRMPD3, FSTL1, FXYD6, FXYD6P3, GABRB3, GABRQ, GARIN1B, GAS6, GASK1B,
GATA1, GATA4, GATA5, GBA1, GDPGP1, GGT1, GGT2P, GGT3P, GGTLC1, GGTLC2, GGTLC3, GIMAP8, GIPC3, GJB5, GJC3, GLI2, GLI3, GLIPR2, GLT6D1, GPATCH4, GPC6, GPHRA, GPHRB, GPR17, GPR171,
GPR25, GPRC5C, GPSM1, GPX3, GPX8, GRAP2, GRB10, GRB14, GRHL3, GRID1, GRIN3A, GRM7, GSDME, GSG1L, GSTT1, H1-4, H2BC18, H2BC26, H3C13, H3C14, H3C15, HACD1, HAND1, HAS3, HBQ1,
HECW2, HESX1, HEY1, HGD, HLA-DRA, HMX1, HMX3, HNF1B, HNF4A, HOOK1, HOPX, HOXA11, HOXA9, HOXB5, HOXB8, HOXC10, HOXC11, HOXC13, HOXC4, HOXC5, HOXC8, HOXC9, HOXD10, HOXD11, HRC,
HRK, HSD11B1, HSF2BP, HSPB8, HTR3B, HTRA1, HUS1B, HYDIN, ID4, IFT20, IGDCC3, IGFBP4, IL1RAPL1, INPP4B, INSL5, INSYN2B, IVL, JMJD7, JPH3, KATNAL2, KCNAB3, KCNG2, KCNH7, KCNJ4, KCNJ8,
KCNK15, KCNMA1, KCNMB3, KCNQ2, KCTD16, KIF26A, KIFC3, KIR2DL1, KIR2DL2, KIR2DL3, KIR2DL4, KIR2DL5A, KIR2DL5B, KIR2DP1, KIR2DS1, KIR2DS2, KIR2DS3, KIR2DS4, KIR2DS5, KIR3DL1, KIR3DL2, KIR3DL3, KIR3DP1, KIR3DS1, KITLG,
KLF15, KLHDC8B, KLHL41, KLKB1, KRT25, LAMA4, LCA5, LCAT, LCN10, LDLRAD3, LGI4, LHFPL2, LHX6, LIX1, LMO1, LONRF2, LOXL1, LPAR3, LRMDA, LRP3, LRP4, LRRC2, LRRC66, LRRC75B, LRRIQ4,
LRRK2, LRRN2, LRRTM2, LTK, LYNX1, LYNX1-SLURP2, LYPD1, LYPD6, MANSC1, MAP1B, MAP7D2, MARK1, MCC, MDP1, MGST1, MIXL1, MLLT3, MLPH, MMD2, MMP17, MMRN2, MNDA, MOCS1, MPZL2, MRAP2,
MTPN, MUCL3, MUSK, MYCT1, MYH13, MYL11, MYLK2, MYO5C, MYO7A, NALF1, NCKAP5, NDUFA6, NEK10, NEK5, NFASC, NFATC4, NHERF2, NKAIN4, NKAPL, NKX2-1, NLGN4X, NLGN4Y, NLRC4, NOVA1, NPHP1,
NR4A2, NRL, NT5E, NTN3, NTSR1, NUDT10, NUDT11, NWD2, NXPE3, OCSTAMP, ODAD3, OLFML1, OPRK1, OR6S1, OR9Q1, OTP, P2RY2, PABPC1, PABPC3, PAX3, PBDC1, PCDHB11, PCDHB12, PCDHB7, PCDHGA1,
PCDHGA12, PCDHGA5, PCDHGA8, PCSK1N, PCYT1B, PDE7B, PDLIM3, PDZD7, PHACTR1, PHOSPHO2, PIGS, PIK3R6, PITX1, PKDREJ, PKIB, PKNOX2, PLAAT1, PLCB1, PLCB4, PLCL1, PLEKHB1, PLPP2, PLPP3, PLPP7, PMEPA1,
PMF1, PMF1-BGLAP, PNMA8A, POLR3GL, POR, POU3F2, POU6F1, PPL, PRAP1, PRELID3A, PROS1, PRRG1, PRRG2, PRSS12, PRSS53, PSAT1, PTCD1, PTGDR2, PTGFR, PTGIR, PTHLH, PXDN, PYHIN1, QPCT, RAB31,
RAB34, RAB3IL1, RAB40A, RAB40AL, RAB40B, RAMP1, RANBP17, RFPL1, RFPL2, RFPL3, RFPL4A, RFPL4AL1, RGS13, RHBG, RHOQ, RNASE2, RNASE3, RNF152, RNF217, ROBO3, ROM1, RRAD, RUNDC3A, RUSC2, SAA1,
SAA2, SCIN, SDC2, SDSL, SGK2, SGK3, SH2D7, SH3BGRL2, SH3GL3, SH3YL1, SHC2, SHC4, SHH, SHISA4, SHISAL2B, SIPA1L2, SLAMF7, SLC17A7, SLC1A2, SLC25A41, SLC2A14, SLC2A3, SLC30A10, SLC45A2, SLC4A10,
SLC5A12, SLC6A12, SLC6A13, SLC6A9, SLC9B1, SLC9C1, SLCO1C1, SLPI, SMC1B, SMIM10L1, SNAI3, SNTN, SOCS1, SOWAHA, SP6, SPATA17, SPATA31D1, SPATC1L, SPDYA, SPDYE4, SPOCK3, SPON1, SRPX, SSPN, SSR4,
ST6GALNAC2, STAB1, STEAP1, STEAP1B, STEAP3, STMN4, STUM, SUGCT, SURF1, SUSD5, SYCE3, SYPL2, SYT1, SYT15, SYT15B, SYT6, TACR1, TACSTD2, TAS2R19, TAS2R20, TAS2R30, TAS2R31, TAS2R33, TAS2R36, TAS2R43,
TAS2R45, TAS2R46, TAS2R50, TBX1, TBX3, TBX4, TBXAS1, TCP10L, TDRD5, TEAD2, TECTA, TEKT1, TEKT3, TET1, TFF2, TGFBI, THBS1, THBS2, THRB, TICAM2, TIGD4, TIMD4, TJP1, TKTL1, TLCD3B,
TMEM178B, TMEM266, TMEM53, TMEM72, TMEM82, TMIE, TMIGD3, TMPRSS13, TMPRSS7, TNFRSF10A, TNFRSF10B, TNFRSF10C, TNFRSF10D, TNFSF4, TNIP3, TNS1, TPBGL, TPK1, TPTE, TPTE2, TRDN, TRIM10, TRMT9B, TRPM6, TSACC,
TTC22, TUBA3C, TUBA3D, TUSC3, TWIST2, TXNDC16, UBAP1L, UNC119B, VAX2, VEGFC, VIT, WDR38, WNK2, WNT10A, WNT11, XKR9, ZDHHC1, ZDHHC22, ZFHX4, ZFP3, ZFPM2, ZMAT4, ZNF136, ZNF205, ZNF287,
ZNF333, ZNF365, ZNF419, ZNF471, ZNF486, ZNF506, ZNF532, ZNF618, ZNF679, ZNF722, ZNF735, ZNF773, ZNF880, ZSCAN18

Study: PMC7354281
